Gene list: single-stranded DNA binding (GO:0003697)
Species: Caenorhabditis elegans
Database: WormEnrichr library GO Molecular Function AutoRIF Predicted zscore
Set type: genes predicted for the term from their co-expression with genes already linked to it

Genes (200):
aakg-1, abts-3, aex-3, akap-1, amt-3, B0546.3, bug-1, C03H5.6, C26D10.6, C34B4.2, cab-1, camt-1, ccb-1, cccp-1, cdh-1, cdka-1, ceh-18, cest-26, cha-1, ckk-1, ckr-2, clh-2, clip-1, daf-2, daf-4,
daf-5, dgk-5, DH11.5, dkf-2, dlk-1, dmsr-8, dop-2, dop-5, dyn-1, eat-4, eat-6, efr-3, egl-10, egl-19, egl-2, egl-4, egl-8, F09E5.10, F19C6.3, F21D12.3, F28C1.3, F28E10.1, F32B5.7, F46F11.1, F54C9.7,
F54G2.1, fmil-1, frm-8, frpr-19, gar-2, gbb-1, gbb-2, gcn-1, gcy-28, gfrl-1, glb-25, glt-4, gnrr-4, gpa-7, gpcp-1, grk-2, H10E21.5, hda-4, hecd-1, ida-1, ilcr-1, jip-1, jnk-1, jph-1, K02A6.3,
K05F1.6, kcc-2, kcnl-1, kdin-1, kin-1, kin-2, klp-4, kvs-3, lec-3, lev-10, lfi-1, lgc-39, lgc-50, lin-59, lst-6, M02E1.1, madf-9, marc-5, mca-3, mef-2, mfsd-6, mgl-2, mgl-3, mig-39, mpz-1,
nca-2, ncr-1, ncx-4, nep-11, nep-2, nhr-88, nkb-1, nrsn-1, nrx-1, olrn-1, osm-3, pad-1, par-1, pde-1, pde-3, pde-4, pdfr-1, phka-1, phkb-1, pifk-1A, pitp-1, pkc-1, plc-1, pld-1, pll-1,
plx-1, pmr-1, prhg-1, qui-1, R10F2.5, rab-3, rabx-5, rbc-1, rbc-2, rbf-1, rgs-6, rimb-1, rpi-2, rpy-1, saeg-1, seb-3, ser-3, shl-1, sipa-1, slo-1, smg-1, syd-1, T04C9.1, T12A7.2, T28B11.1,
T28D6.5, tank-1, tax-6, tbc-17, tbc-8, tom-1, tpa-1, trk-1, trp-2, trp-4, trpp-8, ttc-7, tub-2, twk-2, tyra-3, unc-10, unc-103, unc-104, unc-11, unc-13, unc-14, unc-16, unc-18, unc-2, unc-26,
unc-31, unc-36, unc-41, unc-43, unc-49, unc-53, unc-7, unc-73, unc-77, unc-79, unc-80, unc-9, VM106R.1, wdfy-3, xbx-5, Y43F8C.3, Y50D7A.8, Y53F4B.12, Y53G8AL.1, Y54G2A.26, Y71G10AR.4, Y75B8A.13, ZC581.9, zfh-2, ztf-17
